glyburide pharmacodynamics pathway
Homo sapiens, Rat Genome Database Pathway Ontology annotations

The pathway of glyburide-target interaction and of the biochemical or physiological responses to drug. The drug is used in the treatment of type 2 diabetes mellitus. Glyburide is also known as glibenclamide. Genetic variations can cause differences in the response of the organism to the drug.

Identifier: PW:0002011
Parent terms: is a glyburide drug pathway
Evidence codes: EXP inferred from experiment

Genes annotated directly: EXP from SMPDB (6):
- ABCC8 (ATP binding cassette subfamily C member 8)
- SLC2A2 (solute carrier family 2 member 2)
- CACNA2D2 (calcium voltage-gated channel auxiliary subunit alpha2delta 2)
- CACNA1A (calcium voltage-gated channel subunit alpha1 A)
- INS (insulin)
- CACNB1 (calcium voltage-gated channel auxiliary subunit beta 1)
